# Rabeprazole Metabolism Pathway

Organism: Rattus norvegicus
Source: PathWhiz, Enrichment Map gene sets
Note: members projected from human orthologs

Genes (2):
- Atp4a (ATPase H+/K+ transporting subunit alpha)
- Atp4b (ATPase H+/K+ transporting subunit beta)

Identifier: PW000592
